Barley yellow mosaic virus (German isolate): curated Gene Ontology annotations
Source: UniProt-GOA
Evidence codes: ISS sequence or structural similarity

host cell cytoplasmic vesicle (cellular component, GO:0044161)
- Q04574 (Genome polyprotein 1): located in, ISS
